Organism: Gallus gallus
Source: Gene Ontology annotations
Aspect: biological process
Evidence codes: IBA biological aspect of ancestor; IEA electronic annotation; ISS sequence or structural similarity

Genes annotated directly (8):
- ACE (angiotensin I converting enzyme): involved in, ISS
- CALB2 (calbindin 2): involved in, ISS
- EIF4EBP2 (eukaryotic translation initiation factor 4E binding protein 2): involved in, IBA; IEA
- LZTS1 (leucine zipper tumor suppressor 1): involved in, IBA
- PLK2 (polo like kinase 2): involved in, IBA; IEA
- RASGRF1 (Ras protein specific guanine nucleotide releasing factor 1): involved in, IBA
- SCT (secretin): involved in, ISS
- SIPA1L1 (signal induced proliferation associated 1 like 1): involved in, IBA

Genes annotated directly: involved in, IEA (14):
- A0A8V0XYT9
- ATF4 (activating transcription factor 4)
- BEST1 (bestrophin 1)
- C22orf39 (chromosome 22 open reading frame 39)
- GHSR (growth hormone secretagogue receptor)
- GRIN2C (glutamate ionotropic receptor NMDA type subunit 2C)
- GRIN3B (glutamate ionotropic receptor NMDA type subunit 3B)
- IGSF11 (immunoglobulin superfamily member 11)
- MAP1A (microtubule associated protein 1A)
- OXTR (oxytocin receptor)
- SLC38A1 (solute carrier family 38 member 1)
- SORCS3 (sortilin related VPS10 domain containing receptor 3)
- UBE3A (ubiquitin protein ligase E3A)
- YWHAG (tyrosine 3-monooxygenase/tryptophan 5-monooxygenase activation protein gamma)

Further genes annotated to more specific terms (45):
CALM1, NOG, COX16, ADCY1, SYNPO, SYNGR1, NETO1, CBLN1, APP, RGS14, LOC415414, ABL1, GRID2, CAMK2D, FXR1, SHISA9, CYP46A1, CPLX2, ARC, GRIN2B, SLC24A1, NSMF, SHISA8, EPHB2, SYT4,
RELN, MAPKAPK3, SLC4A10, SQSTM1, SLC8A2, NCDN, CAMK2G, NEURL1, NEUROD2, CHRD, FMR1, NTRK2, CRHR2, RAB3A, EPHA4, FAM107A, A0A8V0YC00, SHISA6, SLC24A2, LGMN

GO term: regulation of synaptic plasticity
A process that modulates synaptic plasticity, the ability of synapses to change as circumstances require. They may alter function, such as increasing or decreasing their sensitivity, or they may increase or decrease in actual numbers.
Identifier: GO:0048167
Parent terms: is a modulation of chemical synaptic transmission; is a regulation of biological quality
Child terms with annotated genes: negative regulation of synaptic plasticity (1); positive regulation of synaptic plasticity (3); regulation of neuronal synaptic plasticity (22); long-term synaptic potentiation (12); long-term synaptic depression (3); regulation of long-term synaptic potentiation (14); regulation of long-term synaptic depression (4); short-term synaptic potentiation (2)
